# GOMF_MHC_CLASS_II_RECEPTOR_ACTIVITY

Organism: Homo sapiens
Source: MSigDB 2026.2.Hs, GO molecular function

MHC class II receptor activity

Members (13):
HLA-DOA, CD247, HLA-DQA1, HLA-DQB1, CD3G, HLA-DOB, HLA-DQA2, CD3E, CD3D, HLA-DPA1, TRAC, HLA-DRB3, HLA-DQB2

Exact source: GO:0032395
